Organism: Caenorhabditis elegans
Source: Gene Ontology annotations
Aspect: molecular function
Evidence codes: IBA biological aspect of ancestor; IDA direct assay; IEA electronic annotation

Genes annotated directly (4):
- dnc-6 (Dynactin subunit 6): enables, IBA
- bicd-1 (Protein bicaudal D homolog): enables, IEA; IBA
- lis-1 (Lissencephaly-1 homolog): enables, IEA
- lin-5 (Spindle apparatus protein lin-5): enables, IDA PMID:17922003

GO term: dynein complex binding
Binding to a dynein complex, a protein complex that contains two or three dynein heavy chains and several light chains, and has microtubule motor activity.
Identifier: GO:0070840
Parent terms: is a protein-containing complex binding
